TG(18:0/22:5(7Z,10Z,13Z,16Z,19Z)/20:4(8Z,11Z,14Z,17Z))
Homo sapiens, Harmonizome dataset HMDB Metabolites of Enzymes

Link: http://www.hmdb.ca/metabolites/HMDB45419
Set type: metabolite
Association: protein-metabolite associations by manual literature curation
Measurement: association by literature curation

Genes (34):
- APOA1 (apolipoprotein A1)
- APOA4 (apolipoprotein A4)
- APOA5 (apolipoprotein A5)
- APOB (apolipoprotein B)
- APOC3 (apolipoprotein C3)
- APOE (apolipoprotein E)
- CD36 (CD36 molecule (CD36 blood group))
- CEL (carboxyl ester lipase)
- CES1 (carboxylesterase 1)
- CETP (cholesteryl ester transfer protein)
- CPT1A (carnitine palmitoyltransferase 1A)
- CPT1B (carnitine palmitoyltransferase 1B)
- CPT2 (carnitine palmitoyltransferase 2)
- DGAT1 (diacylglycerol O-acyltransferase 1)
- DGAT2 (diacylglycerol O-acyltransferase 2)
- LIPA (lipase A, lysosomal acid type)
- LIPC (lipase C, hepatic type)
- LIPE (lipase E, hormone sensitive type)
- LIPF (lipase F, gastric type)
- LIPG (lipase G, endothelial type)
- LPL (lipoprotein lipase)
- MGLL (monoglyceride lipase)
- MOGAT1 (monoacylglycerol O-acyltransferase 1)
- MOGAT2 (monoacylglycerol O-acyltransferase 2)
- MOGAT3 (monoacylglycerol O-acyltransferase 3)
- MTTP (microsomal triglyceride transfer protein)
- P4HB (prolyl 4-hydroxylase subunit beta)
- PLB1 (phospholipase B1)
- PNLIP (pancreatic lipase)
- PNLIPRP1 (pancreatic lipase related protein 1)
- PNLIPRP2 (pancreatic lipase related protein 2 (gene/pseudogene))
- PNPLA3 (patatin like domain 3, 1-acylglycerol-3-phosphate O-acyltransferase)
- PNPLA4 (patatin like domain 4, phospholipase and triacylglycerol lipase)
- SLC27A1 (solute carrier family 27 member 1)
